ZNF597
Homo sapiens, miEAA, miRTarBase mature

microRNAs (14):
hsa-miR-302a-5p, hsa-miR-519d-3p, hsa-miR-20b-5p, hsa-miR-93-5p, hsa-miR-4262, hsa-miR-181a-5p, hsa-miR-106b-5p, hsa-miR-20a-5p, hsa-miR-335-5p, hsa-miR-181b-5p, hsa-miR-181d-5p, hsa-miR-181c-5p, hsa-miR-17-5p, hsa-miR-3692-3p
